Disease: Charcot-Marie-Tooth disease type 4B3
Species: Homo sapiens
Database: Rat Genome Database disease ontology annotations
Description: A Charcot-Marie-Tooth disease type 4 that has material basis in homozygous or compound heterozygous mutation in the SBF1 gene on chromosome 22q.
Identifier: DOID:0110194
Synonyms: Charcot-Marie-Tooth disease, demyelinating, type 4B3; CMT4B3; SBF1-RELATED CONDITION
Parent terms: is a Charcot-Marie-Tooth disease type 4; is a autosomal recessive disease
Evidence codes: IAGP association of genotype and phenotype; ISS sequence or structural similarity

Genes annotated directly (2):
- PPP6R2 (protein phosphatase 6 regulatory subunit 2): IAGP from ClinVar PMID:23749797
- SBF1 (SET binding factor 1): IAGP from ClinVar; IAGP from OMIM; IAGP from ClinVar PMID:16199547; 6 more
